# right ventricular cardiac muscle tissue morphogenesis

Organism: Mus musculus
Source: miEAA, miRPathDB GO Biological process mature

microRNAs (1):
mmu-miR-211-5p
